Gene list: brain morphogenesis (GO:0048854)
Species: Drosophila melanogaster
Database: FlyEnrichr library GO Biological Process GeneRIF
Set type: genes linked to the term through PubMed papers that mention both

Genes (11):
- aPKC (atypical protein kinase C)
- gl (glass)
- hb (hunchback)
- Ilp2 (Insulin-like peptide 2)
- l(2)gl (lethal (2) giant larvae)
- Lmx1a (LIM homeobox transcription factor 1 alpha)
- N (Notch)
- Piezo (piezo)
- PKD (Protein Kinase D)
- Pten (Phosphatase and tensin homolog)
- spz3 (spatzle 3)
